VPC cell division precocious
Caenorhabditis elegans, WormBase phenotype annotations

VPCs (vulval precursor cells) divide at an earlier stage of development compared to control animals; in C. elegans, VPCs divide in the mid-L3 stage to generate the 22 cells that comprise the vulva.

Identifier: WBPhenotype:0001493
Parent terms: is a VPC cell division variant; is a cell division precocious

Genes whose perturbation gives this phenotype (4):
- cki-2 (Cyclin-dependent kinase inhibitor domain-containing protein): (allele) WBPaper00034720
- cki-1 (Cyclin-dependent kinase inhibitor 1): (RNAi) WBPaper00006209
- hbl-1 (C2H2-type domain-containing protein;Hunchback-like protein): (RNAi) WBPaper00040326
- lin-42 (PAS domain-containing protein;Period protein homolog lin-42): (allele) WBPaper00028283; (RNAi) WBPaper00028283
